Disease: Usher syndrome type 2C
Species: Xenopus laevis
Database: Alliance of Genome Resources disease annotations
Description: An Usher syndrome type 2 that has material basis in homozygous or compound heterozygous mutation in the ADGRV1 gene on chromosome 5q14.
Identifier: DOID:0110839
Synonyms: USH2C; Usher syndrome IIC; Usher Syndrome, Type IIC
Parent terms: is a digenic disease; is a Usher syndrome type 2
Evidence codes: IEA electronic annotation

Associated genes (2):
- adgrv1.L (adhesion G protein-coupled receptor V1 L homeolog): implicated via orthology, IEA based on ADGRV1 (Hsa)
- pdzd7.L (PDZ domain containing 7 L homeolog): implicated via orthology, IEA based on PDZD7 (Hsa)
